Organism: Homo sapiens
Source: DisGeNET, all sources
Class: Disease or Syndrome

Score below 0.1, mostly text-mined (12):
- TCF4 (transcription factor 4)
- TCF7L2 (transcription factor 7 like 2)
- VEGFA (vascular endothelial growth factor A)
- RECK (reversion inducing cysteine rich protein with kazal motifs)
- DYNLL1 (dynein light chain LC8-type 1)
- DLEC1 (DLEC1 cilia and flagella associated protein)
- DLC1 (DLC1 Rho GTPase activating protein)
- RASSF1 (Ras association domain family member 1)
- LARS2 (leucyl-tRNA synthetase 2, mitochondrial)
- SMUG1 (single-strand-selective monofunctional uracil-DNA glycosylase 1)
- CADM1 (cell adhesion molecule 1)
- LRRC4 (leucine rich repeat containing 4)

Disease: Chronic nasopharyngitis
UMLS: C0155826
